Organism: Caenorhabditis elegans
Source: WormEnrichr library GO Biological Process GeneRIF
Set type: genes linked to the term through PubMed papers that mention both

Genes (53):
dpy-27, pek-1, hif-1, unc-73, lin-12, met-1, syd-1, sorf-2, nlg-1, nfyb-1, egl-1, mig-15, lin-1, ced-4, nhr-60, syd-2, nfyc-1, unc-10, ire-1, dpy-26, dpy-21, mtm-1, ced-5, tbx-2, cebp-1,
lon-2, lag-1, daf-7, unc-37, daf-4, sorf-1, ced-9, ced-3, xbp-1, daf-16, ced-12, skn-1, bro-1, hlh-6, mpk-1, met-2, fbf-1, smcl-1, nck-1, puf-8, pha-4, hbl-1, gck-1, fbf-2, dpy-28,
mig-38, crml-1, lsy-22

Set: negative regulation of developmental growth (GO:0048640)
